# cytoplasmic ribonucleoprotein granule

Organism: Rattus norvegicus
Source: Gene Ontology annotations
Aspect: cellular component
Evidence codes: IBA biological aspect of ancestor; IDA direct assay; IEA electronic annotation; ISO sequence orthology; ISS sequence or structural similarity

A ribonucleoprotein granule located in the cytoplasm.

Genes annotated directly (8):
- Zc3h12b (zinc finger CCCH-type containing 12B): is active in, IBA
- Nynrin (NYN domain and retroviral integrase containing): is active in, IBA
- Rbm20 (RNA binding motif protein 20): located in, IDA PMID:35394688; IEA; ISO
- Sqstm1 (sequestosome 1): located in, ISS; IEA; ISO
- Ago2 (argonaute RISC catalytic component 2): is active in, IBA | located in, ISO
- Smn1 (survival of motor neuron 1, telomeric): located in, ISS; ISO
- Fxr1 (FMR1 autosomal homolog 1): is active in, ISS; ISO | located in, IEA
- Fmr1 (fragile X messenger ribonucleoprotein 1): located in, IDA PMID:16098134; IEA; ISO

Genes annotated directly: located in, ISO (33):
Actb, Cdc42, Dcp2, Dync1i1, Edc4, Eif4e, Flg, Hnrnpu, Ina, Iqgap1, Mapt, Mobp, Nucleolin, Pabpc1, Psmc2, Rac1, Rock2, Rpl28, Rpl28l2, Rpl28l4, Rpl6, Rplp0, Rps4x, Rps6, Serpinb1a,
Sncaip, Stau1, Trim5, Tuba1a, Tubb3, Tubb4a, Tubb4b, Tubb6

Genes annotated directly: is active in, IBA | located in, IEA; ISO (4):
Ago3, Ago4, Zc3h12a, Zc3h12d

Genes annotated directly: located in, IEA; ISO (20):
- Ago1 (argonaute RISC component 1)
- Btbd1 (BTB domain containing 1)
- Btbd2 (BTB domain containing 2)
- Cma1 (chymase 1)
- Dcp1a (decapping mRNA 1A)
- Ddx6 (DEAD-box helicase 6)
- Dhx9 (DExH-box helicase 9)
- Edc3 (enhancer of mRNA decapping 3)
- Lsm14a (LSM14A mRNA processing body assembly factor)
- Lsm14b (LSM family member 14B)
- Mov10 (Mov10 RNA helicase)
- Myh1 (myosin heavy chain 1)
- Patl1 (PAT1 homolog 1, processing body mRNA decay factor)
- Poldip3 (DNA polymerase delta interacting protein 3)
- Smg5 (SMG5 nonsense mediated mRNA decay factor)
- Tdrd7 (tudor domain containing 7)
- Top1 (DNA topoisomerase I)
- Tubb5 (tubulin, beta 5 class I)
- Tut4 (terminal uridylyl transferase 4)
- Ythdf2 (YTH N6-methyladenosine RNA binding protein F2)

Genes annotated directly: located in, IEA (8):
- Asz1 (ankyrin repeat, SAM and basic leucine zipper domain containing 1)
- Caprin1 (cell cycle associated protein 1)
- Eif4enif1 (eukaryotic translation initiation factor 4E nuclear import factor 1)
- Fxr2 (FMR1 autosomal homolog 2)
- Upf1 (UPF1, RNA helicase and ATPase)
- Wnt2 (Wnt family member 2)
- Zar1 (zygote arrest 1)
- Zar1l (zygote arrest 1-like)

Further genes annotated to more specific terms (196):
AABR07004232.1, AABR07011733.1, AABR07013425.1, AABR07018132.1, AABR07018556.1, AABR07043115.1, AABR07043347.1, AABR07046707.1, AABR07064590.1, AC132740.1, Aicda, Ajuba, Ang, Ankrd34c, Apobec3, Arc, Atxn2, Atxn2l, Bmal1, Bpi, C9orf72, Carhsp1, Casc3, Celf1, Cirbp,
Ckap5, Clock, Cnot1, Cnot2, Cnot3, Cnot7, Cnot9, Cpeb1, Csde1, Ctsg, Dazap2, Dcp1b, Dcps, Ddx1, Ddx25, Ddx3, Ddx3x, Ddx3y, Ddx4, Dhx36, Dis3l2, Dyrk3, Eif2s1, Eif3b, Eif4e1b,
Eif4e2, Eif4ebp2, Eif4g1, Elavl1, Endov, ENSRNOG00000062952, ENSRNOG00000063041, ENSRNOG00000063117, ENSRNOG00000063521, ENSRNOG00000067098, ENSRNOG00000067427, ENSRNOG00000068795, ENSRNOG00000069050, ENSRNOG00000069224, Fam184a, G3bp1, G3bp2, Garre1, Gigyf2, Grb7, Gtsf1, Habp4, Hax1, Heca, Henmt1,
Hipk2, Hnrnpa2b1, Hnrnpab, Hnrnpk, Htt, Igf2bp1, Igf2bp2, Igf2bp3, Khsrp, Kif3c, Kif5a, Kpna2, Kpna2l1, Kpnb1, Larp1, Larp4, Larp4b, Limd1, Lin28a, LOC120100604, Lsm1, Lsm10, Lsm3, Lsm6, Lsm6l1,
Mael, Marcks, Mbnl1, Mcrip1, Mcrip1l1, Mcrip2, Mex3a, Mex3b, Mir23a, Mov10l1, Nanos2, Nanos3, Noct, Nsun2, Nufip2, Nxf1, Nxf2, Nxf3, Nxf7, Ogfod1, Pabpc1l, Pabpc1l2a, Pabpc1l2b, Pabpc2, Pabpc4,
Pabpc5, Pabpc6, Pan2, Pan3, Parp12, Patl2, Piwil1, Piwil2, Piwil4, Pkp1, Pnrc2, Pqbp1, Prkaa2, Prrc2a, Prrc2b, Psma2, Psma4, Psma6, Psmc3, Ptbp1, Pum1, Pum2, Qki, Rbfox1, Rbm4,
Rbpms, Rbpms2, Rc3h1, Rc3h2, Rhot1, Rnf135, Rock1, Rptor, Samd4a, Shfl, Slc25a54, Slx4ip, Smg1, Snrpg, Snrpgl1, Ssb, Ssbl1, Stau2, Syne1, Tdrd1, Tdrd5, Tdrd6, Tdrd9, Tdrkh, Tia1,
Tial1, Tnrc6a, Tnrc6b, Tnrc6c, Trim21, Trim25, Trim71, Uhmk1, Usp5, Vcp, Wtip, Xrn1, Ybx1, Ythdf1, Ythdf3, Zfand1, Zfp36, Zfp36l1, Zfp36l2, Zfp36l3, Znfx1

Identifier: GO:0036464
Parent terms: is a ribonucleoprotein granule; part of cytoplasm
Child terms with annotated genes: P-body (86); cytoplasmic stress granule (123); chromatoid body (19); P granule (26); cytoplasmic U snRNP body (1); neuronal ribonucleoprotein granule (10)
